GO term: SAGA complex
Species: Dictyostelium discoideum
Database: Gene Ontology annotations
Description: A SAGA-type histone acetyltransferase complex that deubiquitinates H2A and/or H2B. This complex is organized into several functional submodules: a structural core including the activator binding module and consisting of ADA1 or a homolog, members of the SPT and TAF protein families as well as promotor recruitment factor TRRAP/TRA1, a histone acetyltransferase (HAT) module consisting of GCN5/KAT2A or PCAF/KAT2B, ADA2, ADA3/NGG1, and SGF29 or homologues thereof, a histone deubiquitinase (DUB) module consisting of ATXN7/SGF73, ATXN7L3/SGF11, ENY2/SUS1 and USP22/UBP8 or homologues thereof, and in some taxa a splicing module consisting of SF3B3 and SF3B5 or homologues thereof (not in fungi). In budding yeast also contains Spt8 which distinguishes it from SAGA-like (SLIK) complex (GO:0046695).
Identifier: GO:0000124
Synonyms: Spt-Ada-Gcn5-acetyltransferase complex
Parent terms: is a SAGA-type complex; is a peptidase complex
Aspect: cellular component
Evidence codes: IBA biological aspect of ancestor; IEA electronic annotation; ISS sequence or structural similarity; TAS traceable author statement

Genes annotated directly (12):
- DDB_G0287951 (hypothetical protein): part of, IBA
- DDB_G0289573 (hypothetical protein): part of, IEA; IBA
- DDB_G0292000 (hypothetical protein): part of, IBA; IEA
- taf6 (TATA-binding protein-associated-factor): part of, IEA; ISS
- DDB_G0272054 (DUF1325 family protein): part of, TAS PMID:33721015; IEA; IBA
- DDB_G0280777 (BRD group protein): part of, IEA; IBA
- taf9 (TFIID subunit): part of, ISS; IBA
- gcn5 (GCN5-related N-acetyltransferase): part of, ISS
- taf12 (TFIID subunit): part of, IEA; ISS
- DDB_G0282425 (hypothetical protein): part of, IBA
- taf5 (TFIID subunit): part of, ISS; IBA
- tra1 (PIKK family protein kinase): part of, IBA
